Organism: Homo sapiens
Source: Harmonizome dataset DISEASES Text-mining Gene-Disease Association Evidence Scores
Set type: disease
Association: gene-disease associations from automated text-mining of biomedical literature
Measurement: association by text-mining

Genes (282):
DRD4, SLC6A3, DRD5, SLC6A2, ADRA2A, SLC6A4, COMT, ADGRL3, EFS, MAOA, HRH3, DBH, DRD2, SNAP25, HTR1B, BDNF, IMPACT, HTR2A, ADRA2C, THRB, CALY, SNAP23, SLC9A9, MRPL49, CHRNA4,
DRD1, TH, GFOD1, CHRNA7, GRM7, INTS8, ZBBX, DRD3, KARS1, TPH2, NF1, HTR1D, ASTN2, FAM168B, SLC18A2, NICOL1, PNPLA4, ADD2, DAD1, HOMER1, AMER3, STS, TAAR1, C17orf67, CHRFAM7A,
CLEC19A, HTR2C, LXN, TXNRD2, BTBD9, PRTG, BPI, CYP2D7, CHCHD3, CYP2D6, ADRA1A, FMR1, TRIM32, TPH1, FOS, SLC22A23, RNASE2, PLEKHB2, PEG10, PABPC5, MACROD2, DCLK2, NDUFB1, CLOCK, GIT1,
ASTN1, NTAN1, STX12, MAOB, UPF3A, SYT1, TACR1, GRIK5, NLGN4X, GABRG1, NKG7, XKR6, KLHL12, PTCHD1, NAALAD2, C4B, TDO2, FAM215A, CES1, ADRA2B, SORCS3, SKOR1, GRIN2A, ADRA1D, FGGY,
NRXN1, GJB6, ADORA2A, HTR4, SYN3, CORT, FLRT3, CES3, SV2C, ARHGEF4, PRKG1, SYT12, ARRB2, HTR1E, GRIA1, UPF3B, PCDH11X, IMMP2L, CSNK1A1, DLG1, STX1A, KAT6B, FOSB, NTRK2, FTH1,
FTL, PGRMC2, AUTS2, ACP4, GNAL, SYT11, SLC1A3, TAC1, AGTRAP, HTR7, ACP1, AQP6, NFIL3, ELP4, DPF2, OPRD1, CNTN4, STAU1, MECP2, ST3GAL5, SYT2, DOCK3, B3GLCT, NR4A2, CARTPT,
CNR1, CHRNA6, LHX1, APLN, MAP2K5, GRM5, RBFOX1, IQCB1, ZBTB20, PITX3, GLRA2, ADCYAP1, CHRNB3, CIB1, PCSK5, OR10R2, DARS1, GRIA2, CUL4B, SLC5A7, ALDH5A1, NTF3, MSI2, CPLX2, IFI44L,
PDYN, AVPR1A, HES6, HTR1A, HCRT, DDC, FGF10, CMAS, POMC, HCN1, CALM1, SLITRK1, SHANK2, CARS1, CACNB2, TSC2, NRXN3, AVP, CNTFR, CYP4B1, PRKCG, PICK1, CNTNAP2, HES1, MCRIP2,
SLC6A1, NDE1, TBR1, GRM8, GRM6, PIR, SLC6A19, SULT2B1, ADCY7, WRNIP1, FGD1, ACD, MFF, CDH13, GRIN2D, NCS1, CHRNB2, HCN4, EPHA5, ADRA1B, NRG3, ASMT, EMX2, PNKD, TENM1,
MELTF, ARSL, ANK3, CYP2A6, CORO1A, GALR2, S100B, GRM1, SLC22A3, DNAAF4, FLNA, CTNNA3, DAOA, GPR148, MOGS, ADRB2, CALM3, CALM2, SLC6A8, ZNF804A, SMC1A, OTC, PTGFR, ITGA1, HNRNPU,
EDA, CNDP1, NPY, KCNA2, PRRT2, VAMP2, RPS6KA3, PER1, HOPX, PRRC2A, FNDC3A, PANK1, WASF3, NLRP12, GAD1, MON1A, LGALS8, BCHE, SLC9A6, OPRM1, IGBP1, PPP1R1B, MIR96, NTS, HDAC5,
GRB10, NR0B1, SCP2, NTRK3, MIR183, PLCH2, PINX1

Gene set: attention deficit hyperactivity disorder
A specific developmental disorder that is characterized by co-existence of attentional problems and hyperactivity, with each behavior occurring infrequently alone and symptoms starting before seven years of age. (Human Disease Ontology, DOID_1094)
